Organism: Homo sapiens
Source: miEAA, NPInter mature

microRNAs (6):
hsa-miR-16-1-3p, hsa-miR-129-5p, hsa-miR-195-3p, hsa-miR-376b-3p, hsa-miR-216a-3p, hsa-miR-376a-3p

microRNA set: EIF4A2P3
